Organism: Homo sapiens
Source: HumanCyc, ConsensusPathDB

Genes (11):
ALDH1L1, ALDH1L2, MTHFD1, MTHFD1L, MTHFD2, MTHFD2L, MTHFR, MTHFS, MTR, SHMT1, SHMT2

Pathway: folate transformations
